COQ8A (coenzyme Q8A)
Homo sapiens, KEA3, GTEx.coexp library

Content: genes co-expressed with the kinase across GTEx samples

Co-expressed genes (300):
ACTA1 ACTN2 ACVR2B-AS1 ADRM1 ADSL ADSS1 AFG3L2 AIMP2 ALPK3 AMPD1 ANKRD23 ANKRD39 ANO5 APOBEC2 ARIH2 ART1 ART3 ASB10 ASB11 ASB12 ASB16 ASB2 ASB5 ASB8 ATP2A1
BCL2L13 BEST3 BIN1 BRF2 BTBD1 C10orf71 C19orf47 C22orf39 CACNA1S CACNG1 CACNG6 CAND2 CAP2 CASQ1 CAV3 CAVIN4 CCDC43 CDC37L1 CDNF CFAP61 CHCHD3 CHRNA10 CHRNB1 CKM CLIC5
CLTCL1 CMYA5 CNBP COPS5 COQ6 COX10 CS CTDNEP1 CUL4A CUL5 CUTC CYB5R1 DCAF6 DEPTOR DNAJA3 DNASE1L1 DTWD2 DUSP13B DUSP26 DUSP29 E2F6 ECPAS EGLN1 EIF2B3 EMC6
ENDOG ENO3 EPM2A EYA4 FASTKD5 FEM1A FHL3 FITM1 FTCDNL1 FXR1 FXR2 GMPR GNPAT GRSF1 GYS1 HADHA HADHB HECTD1 HEXIM2 HIF1AN HJV IDI2 ILRUN IP6K3 ITIH6
JPH1 JSRP1 KBTBD12 KCMF1 KCNA7 KCNJ11 KEAP1 KLHL30 KLHL34 KLHL38 KLHL40 KLHL41 KPNA1 KPNA3 KPNA4 LBX1 LINC01996 LINGO4 LMOD3 LRRC2 LRRC20 LRRC38 LRRC39 LRRC47 MACROD1
MAFA MAPK12 MB MDH2 MNAT1 MRLN MRPL14 MRPL38 MRPL46 MRPL58 MRPS18A MRPS18B MRPS22 MRPS24 MRPS9 MTLN MYBPC1 MYBPC2 MYF5 MYF6 MYL1 MYL11 MYLK2 MYO18A MYO18B
MYOD1 MYOM1 MYOM3 MYOT MYOZ1 MYPN NAA30 NARS2 NDUFS2 NDUFV3 NEU3 NFE2L1 NIPSNAP2 NPLOC4 NRAP NT5C1A NUDT19 OBSCN OPTN P2RX6 PACSIN3 PCBD2 PCNT PDCD2L PDE4DIP
PDHX PDK2 PERM1 PFKM PGM1 PGPEP1L PHKA1 PHKB PHKG1 PHTF2 PHYH PITX3 PLAA PLPP7 POLDIP2 POLR3E POLR3GL POPDC1-AS1 POPDC3 PPP1R27 PPP1R3A PRECSIT PRKAA2 PRKAB2 PRKAG3
PRKAR2A PRKCQ PROB1 PSMB5 PSMC1 PSMD3 PSMD7 PTGES3L PYGM QRSL1 RAB12 RAD23A RAI1-AS1 RAPSN RASA4 RASA4B RBM24 RGS9BP RNF123 RNFT1-DT RPL3L RPP14 RPP25L RPUSD4 RRAGD
RTN2 RWDD2B RWDD4 RYR1 SAMM50 SAR1B SCHIP1 SCN4A SH3BGR SIRT4 SIX1 SIX4 SLC16A10 SLC29A2 SLC2A4 SLN SMIM26 SMTNL1 SMTNL2 SMYD1 SNORA31B SOX9-AS1 SPTB SRL STAC3
STRIT1 STYXL2 SUCLA2 SYPL2 TADA2B TAF12-DT TCEA3 TEAD4 TMEM11 TMEM143 TMEM233 TMEM38A TMEM38B TMOD4 TNNC1 TNNC2 TNNI1 TNNI2 TNNT1 TNNT3 TPM3 TRDN TRIM52-AS1 TRIM54 TRIM63
TRIM72 TRPT1 TTN TXLNB UBAC1 UBE2D4 UBE3A UBFD1 UBR3 UCP3 UNC45B UQCRFS1 USF3 USO1 USP13 USP38 UTP11 VDAC1 VPS4A VWA8 WWP1 ZC3HC1 ZNF106 ZNF41 ZYG11B
